# CREG1 (cellular repressor of E1A stimulated genes 1)

Organism: Homo sapiens
Source: TFLink, small-scale evidence

Targets (1):
- HSPA4 (heat shock protein family A (Hsp70) member 4): inferred by curator [TRRUST]; PMID 29087512, 9710587
